Gene list: MRK 003
Species: Homo sapiens
Database: Harmonizome dataset CTD Gene-Chemical Interactions
Link: http://ctdbase.org/detail.go?type=chem&acc=C523799
Set type: chemical
Association: gene-chemical associations by manual literature curation
Measurement: association by literature curation

Genes (25):
- BCL2 (BCL2 apoptosis regulator)
- CDKN1B (cyclin dependent kinase inhibitor 1B)
- CASP3 (caspase 3)
- AKT1 (AKT serine/threonine kinase 1)
- NDUFA2 (NADH:ubiquinone oxidoreductase subunit A2)
- FBXW7 (F-box and WD repeat domain containing 7)
- APP (amyloid beta precursor protein)
- MCM4 (minichromosome maintenance complex component 4)
- MCM6 (minichromosome maintenance complex component 6)
- SOD2 (superoxide dismutase 2)
- HES1 (hes family bHLH transcription factor 1)
- CDKN2D (cyclin dependent kinase inhibitor 2D)
- BCL2L1 (BCL2 like 1)
- MKI67 (marker of proliferation Ki-67)
- MTOR (mechanistic target of rapamycin kinase)
- NOTCH1 (notch receptor 1)
- RPS6KB1 (ribosomal protein S6 kinase B1)
- RB1 (RB transcriptional corepressor 1)
- NOTCH3 (notch receptor 3)
- MYC (MYC proto-oncogene, bHLH transcription factor)
- CDC6 (cell division cycle 6)
- SLC2A1 (solute carrier family 2 member 1)
- CCND1 (cyclin D1)
- PARP1 (poly(ADP-ribose) polymerase 1)
- RPS6 (ribosomal protein S6)
